Organism: Escherichia coli K-12 MG1655
Source: iModulonDB, dataset precise1k
Method: independent component analysis of an RNA expression compendium
Expression variance explained: 0.84%

Member genes:
- aldA (b1415): aldehyde dehydrogenase A [Energy production and conversion]
- ydcH (b1426): protein YdcH [Function unknown]
- manX (b1817): mannose-specific PTS enzyme IIAB component [Carbohydrate transport and metabolism]
- manY (b1818): mannose-specific PTS enzyme IIC component [Carbohydrate transport and metabolism]
- manZ (b1819): mannose-specific PTS enzyme IID component [Carbohydrate transport and metabolism]
- yobD (b1820): conserved inner membrane protein YobD [Function unknown]
- gatD (b2091): galactitol-1-phosphate 5-dehydrogenase [Amino acid transport and metabolism]
- gatC (b2092): galactitol-specific PTS enzyme IIC component [Carbohydrate transport and metabolism]
- gatB (b2093): galactitol-specific PTS enzyme IIB component [Carbohydrate transport and metabolism]
- gatA (b2094): galactitol-specific PTS enzyme IIA component [Carbohydrate transport and metabolism]
- gatZ (b2095): tagatose-1,6-bisphosphate aldolase 2 subunit GatZ [Carbohydrate transport and metabolism]
- gatY (b2096): tagatose-1,6-bisphosphate aldolase 2 subunit GatY [Nucleotide transport and metabolism]
- mglC (b2148): D-galactose/methyl-galactoside ABC transporter membrane subunit [Carbohydrate transport and metabolism]
- mglA (b2149): D-galactose/methyl-galactoside ABC transporter ATP binding subunit [Inorganic ion transport and metabolism]
- mglB (b2150): D-galactose/methyl-galactoside ABC transporter periplasmic binding protein [Carbohydrate transport and metabolism]
- glpT (b2240): sn-glycerol 3-phosphate:phosphate antiporter [Inorganic ion transport and metabolism]
- raiA (b2597): stationary phase translation inhibitor and ribosome stability factor [Translation, ribosomal structure and biogenesis]
- gpr (b3001): L-glyceraldehyde 3-phosphate reductase [Energy production and conversion]
- yhfK (b3358): putative transporter YhfK [Function unknown]
- pepE (b4021): peptidase E [Amino acid transport and metabolism]
- gatR (b4498): DNA-binding transcriptional repressor GatR, N-terminal fragment

iModulon: Crp-2 iModulon
Regulator: Crp
Function: Carbohydrate transport and catabolism
Category: Uncharacterized
Overlap with the known regulon: precision 71%, recall 3%
